# Rapamycin vs Ctrl_Exp2_MEFs (Mouse) [21659605]

Organism: Mus musculus (genes given as human orthologs)
Source: Harmonizome dataset SILAC Phosphoproteomics Signatures of Differentially Phosphorylated Proteins for Drugs
Set type: drug perturbation
Association: protein-drug associations by differential phosphorylation of protein following treatment of cells with drug
Measurement: protein phosphorylation by SILAC

Increased phosphorylation (822):
MTSS2, DNM1, ERC1, CCNL1, PHF6, PIP5K1C, PRKCD, FLCN, CTNNA1, PPP1R10, PKN2, CTR9, HDGFL2, LTV1, MID1IP1, SCAF11, MAF1, EPB41L1, GORASP1, XRN2, FIP1L1, HUWE1, CHD4, VIM, CLNS1A,
TRIOBP, SLK, DLG5, TMX1, RNASEH2A, ZYX, EXOSC5, ADD3, RB1CC1, CMTR1, MAP2, CHAF1B, REPS1, CDC42EP1, MARK2, YBX3, IQSEC1, CDCA3, CASKIN2, UBE2E3, NUCKS1, BCR, LIMD1, PDLIM2, SOS1,
GON4L, PRKCG, RALGPS2, CLK2, PRKAB1, EIF4EBP2, CAST, MLLT1, ERCC6L, SCAF1, SIN3A, IFT38, KPNA3, EIF3G, MPRIP, MARK3, RBM34, MVB12A, PAXBP1, QSOX2, SLC20A2, ATXN1, EDC3, AP3D1, DAB2,
PCBP1, HMGA1, UBE2O, MEF2A, TFCP2L1, HERC1, FARP2, TDRD3, PLEKHG3, DDX54, BLTP3A, AKT1, MIDEAS, NAA10, FKBP15, SRGAP1, AFF4, MFAP1, DOT1L, USP6NL, NOLC1, ULK1, EEF1D, ZBTB7A, FOXK2,
TAB2, SIPA1L1, PDLIM7, ARHGAP35, RANBP3, GTSE1, THOC2, DDX21, PBX2, RREB1, KDM5A, ARHGEF10, PPP1R2, DAP, INCENP, RIF1, ATXN2L, SAFB, PPFIBP1, BAZ1B, NUCLEOLIN, CAVIN2, TJP1, TANC2, ZMYM3,
CANX, ZSWIM8, ZNF106, ZNF644, BNIP3L, EEF1B2, GAK, SLC4A4, SMARCA4, CRYBG2, TOP2B, SMN1, ENTR1, DDIT3, AAK1, ZC3H4, SRP72, MET, HEATR3, ZC3H13, KIAA0319L, CCSER1, PDCD11, BIRC6, HTATSF1,
CNOT12, SNX30, ARHGAP32, CDC5L, ANKS1A, ZMYM4, C17orf75, MARCKSL1, SETD1A, ARHGAP5, AGFG1, DNMT1, STK3, FMN1, PLEKHA6, MIB1, ZFPM1, SON, DGCR8, LARP1, UBAP2L, PHC1, PRKAR2A, WDR48, ZNRF2,
GATAD2B, GMPS, LIMA1, SCARF2, CCDC43, KHDRBS1, RPL18A, STEAP3, NUP160, DBR1, PRRC2A, HDAC1, AMOTL2, RBMX, PNISR, ATXN3, SSRP1, PTDSS1, JDP2, IBTK, ESYT2, UBE2E2, PDLIM1, IRF2BP1, LZTS2,
POLR3E, TCF20, DENND5A, PRKD2, HCFC1, HMGCS1, PIK3R4, TFEB, HDGF, TLE3, TNC, RB1, SHROOM3, ITPR1, ERBIN, LIN9, ZRANB2, RBM17, PHACTR4, KANK1, FBXW8, SACK1H, FILIP1L, EIF4B, BCAS3,
NEDD4L, PLEKHO2, PHLDB1, ERF, SQSTM1, MORC2, WDR59, CDK12, PALM2AKAP2, SND1, HIRIP3, EIF3F, CAAP1, EED, BCLAF1, JMY, UBA1, PFKL, CUL4B, ANKRD17, WWC2, GATAD2A, ARVCF, TNRC6B, CDK11B,
RAPH1, VAMP4, NHERF1, FRYL, UPF1, FBXW9, OXSR1, RFC1, TOP2A, KDM6A, RRP8, TONSL, FMNL3, KRI1, THRAP3, GBF1, SYNPO, CTTN, PDZD8, POLR1G, ZMYND8, TCOF1, PHF3, SIRT2, DNAH2,
PPIP5K2, UBA2, RALGAPA1, SYAP1, EPN3, BAG6, CLIP1, NAB2, CDK13, RABL6, SMARCC2, MIER1, NUP153, DENND4A, CAD, RBM28, RIC8B, TRAPPC12, PDLIM5, NPM1, PPFIBP2, PDXDC1, UTP14A, FN1, PINX1,
PKN1, PML, DOCK6, HID1, ANK2, EMG1, ZNF592, EIF3C, BCOR, MAGI1, RRM2, ARID1A, ZNF395, TBC1D1, ADAMTS2, LMO7, JADE3, RSL1D1, ATF7, RAB11FIP2, NARS1, CACNB3, GNL3, SMG6, C2CD5,
ANKHD1, MAT2B, CEP170, CDK16, FAM117A, EXT1, TMEM237, USP24, DCAF6, EIF3A, ABCA17P, ATN1, RTN4, VCL, UTP15, CAMK1, C1orf198, NCAM1, FNDC3A, ATXN2, DUSP16, PLCD1, NRBP1, ARHGAP12, RBM10,
SLC7A6OS, FYTTD1, SH3PXD2A, SYNE1, SENP3, OTUD5, MYO18A, UBXN7, MAP7D1, NCK2, NFKB1, GRB10, PUM1, SPECC1, PATJ, MCM3, PRKG1, PCYT1A, IRS2, MACF1, MKI67, DENND4C, ARHGEF2, RPL13, SF3B2,
MICALL1, RANBP10, ZBTB1, GIGYF2, TNS1, NACA, SMPD3, PLXDC2, NSFL1C, CGN, NDRG3, PRPF31, ACIN1, GTF2F1, SCRIB, TNS3, AFAP1, KCNH2, TP53BP1, AFF1, WIZ, SMTNL2, JMJD1C, TASOR, FOXK1,
NUFIP2, NECTIN2, RFFL, SACS, TACC2, LARP4, PTPN21, ANAPC4, DPYSL2, KTN1, MED1, NCOR2, CDYL, ACACA, WAPL, TOM1, EIF4G1, SPICE1, YBX1, GTPBP1, ZC3HAV1, CALD1, SLU7, CLASP1, PDHA1,
PRR12, GPALPP1, OSBP, KMT2B, NIBAN2, DYNC1H1, NDRG2, LLGL1, RRBP1, PSMG1, CIP2A, AKT1S1, LARP4B, EHBP1, ITPR3, IMPACT, RIN2, POLR2A, G3BP2, SRPK2, IWS1, GSK3B, SEC16A, SYNJ1, PHF2,
TOX4, PATL1, ZNHIT3, DYNC1LI1, SBNO1, ATP2B1, EIF3B, AFAP1L2, BRAF, ARHGAP17, USP36, SAP30L, PPP1R13B, LIG3, RPRD2, AHNAK, NACC1, STK10, FAM234B, ZEB2, LATS1, SHROOM2, BOD1L1, UBE2J1, AKAP11,
FAM117B, ESF1, THUMPD1, PTPN12, BIN1, SORBS3, SMARCA5, ITSN1, RABEP1, PRKCI, KAT7, TRA2A, LYSMD1, HNRNPUL2, SMARCAD1, LARP7, ATG2B, PALMD, RC3H1, SRGAP2, RNF19B, BRD2, PRKAA1, MTSS1, DNAJC2,
VWA5B1, PTK2, ARHGEF17, RGL2, AKAP12, RPRD1B, MFF, ATRX, OGFR, AHCTF1, PRRC2C, SRRM1, MAP1A, EIF5B, AFDN, DOCK7, HNRNPU, WDR75, RIOK1, SYNE2, SLC12A6, PPP1R11, NISCH, PHLDB2, PLK1,
PALLD, SPTAN1, MEPCE, SH3PXD2B, ATF7IP, MCRIP2, RABGAP1L, NMT1, ETL4, TJP2, CLK1, TAF1, ANXA2, RIPOR1, DBN1, NOP56, SAP30, EIF4EBP1, THOC5, TSC1, HELLS, TRIO, NES, RBM15B, SENP7,
GIT1, ARFGEF2, MB21D2, EEF2K, FRMD4B, USP9X, ZC3HC1, NOL8, PGRMC1, TLK2, FRS2, CACTIN, SGTA, FERMT2, ARHGEF7, LSM14A, FMR1, PNN, PPP2R5A, GOLGB1, GATA6, BORCS6, AKAP8, PHF10, CTTNBP2NL,
ATAT1, NIPBL, BRD4, RICTOR, AATF, PCBP2, TRIP10, PLEC, SEC31A, CAVIN1, SRSF10, SLC38A2, USP47, PACS1, DDX42, USP34, SLC16A1, CDC37L1, KANK2, SF1, MYCBP2, ATAD5, SLC4A1AP, CTNNB1, HELZ,
UTP14C, PCM1, LUC7L3, FOXC1, LRRFIP1, CD2AP, RAPGEF6, USP4, PALM, ARHGAP31, CRTC3, RELCH, NCOA3, NIBAN1, MICAL1, ZC3H8, MYBBP1A, DDX27, EP400, SFSWAP, SRPRA, PARD3, BRF1, CEP131, PRRC2B,
PPIG, WDR44, NOL7, MAP1B, TECPR2, TSC22D4, RANBP9, FXR2, C11orf58, RPS6KA1, ATG2A, FCHO2, TMCC3, RAF1, MPHOSPH10, PSIP1, ZC3H18, JPT2, GAS7, MED17, PBX1, EPHB3, PARG, NFATC4, MAP4,
MEGF11, CUX1, MSRB3, NUP98, LBR, RBM39, RIN1, RBM14, BAG3, PDS5B, KIF5B, PRKAR2B, BAP1, PPP1CA, SRPK1, RGL3, SLC4A7, ETV6, TUSC2, KIF23, SAMHD1, PGRMC2, KDM5C, CBY2, LUZP1,
KMT2A, LYSMD3, HDAC2, ZDHHC5, FXR1, CD2BP2, GAS2L1, PWP1, TIAM1, DKC1, ABCF1, MAP4K4, TINF2, DENND2B, MOGAT1, FAM114A1, MAP4K5, UNK, NEFM, RBM3, PTK2B, EIF5, BRWD1, ZCCHC24, WDR91,
MRTFB, MDN1, HMGN1, ADD1, SNTB2, JUNB, KANSL1, TFIP11, SNX1, DTL, LIMK2, MYL12B, DIDO1, WNK1, SVIL, PPP2R5D, NAV1, EPHB2, SNX29, RPS6KB1, TMPO, POM121, SSR1, TSSK4, NR2F6,
PTGES3, SPHK2, NFIA, MIA3, RIOK2, EHD2, ATAD2, MIEF1, PSAT1, CARHSP1, ANKS3, TRIM28, BAIAP2L1, CABIN1, CBX5, NCAPH2, BCL7B, EPS8L2, PRPF38A, RANBP2, TFE3, RAB11FIP1, PCIF1, TBC1D4, EHMT2,
CCDC6, NFIC, IRF2BPL, APBB2, ABI1, PTPN13, APLF, GPN1, ENTREP3, SYDE1, RPAP3, IER3, RAB11FIP5, KIRREL1, SF3B1, ALKBH5, PIP4P2, DCP2, SCFD1, PLEKHM1, CDK1, GPRC5A, SRRM2, MTOR, ALKBH6,
BOP1, BCL9, SUN2, PLEKHA7, MDC1, ACLY, CTNND1, ABCC4, FARP1, RAB7A, MYRF, BCL9L, BCL7C, COBLL1, ARHGAP18, KIF21B, STRN3, MEX3C, CXADR, TGS1, NPM3, ARFGAP2, UTP18, STT3B, FNBP4,
MYO9B, CLUH, ESRRA, DNAJC21, RASAL2, SUPT6H, MEAF6, HMGA2, MTRES1, TRIP12, FNIP1, PHC2, RERE, MARCKS, PPFIA1, CTPS1, MYH10, LRCH3, DHX15, MAK16, SPTBN1, SLC33A1

Study: PMID:21659605
